Organism: Homo sapiens
Source: ChEA3 tissue library, retina
Content: genes co-expressed with the factor in samples of this tissue

Co-expressed genes (300):
RARRES1, CHI3L1, LAD1, GJA3, CRYBB2, KRT24, CRYBA1, KRT5, CRYGS, CRYBA4, CRYBA2, MMP10, APOD, CSTA, BFSP1, MIP, COL17A1, GJA8, HCAR3, HCAR2, S100A14, CCL21, CRYBB1, BFSP2, ST14,
IGHV4-55, LGALS7, TMEM100, GJB2, CLCA2, MMP3, LYPD3, CRYBB3, KIAA0040, GPR15LG, CALML5, DSG3, TMEM114, AQP5, ESRP1, UPK1B, S100A9, TACSTD2, AQP7P5, CHI3L2, LYVE1, HSD11B1, DMRTA2, GNA15, MYOC,
TMPRSS11D, KRT14, FOXE3, PLA2G2A, LGSN, AL031664.1, SERPING1, SAA1, EHF, KRT12, MUC21, OVOL1, ADH7, SCEL, UPK3BL1, LGALS7B, ANGPTL7, APOBEC3A, CALML3, ALOX15B, IGHV1-58, IL1RN, LIM2, CRYGD, LY6D,
MARCO, CRNN, DCN, OR7C1, IGFBP4, IFITM1, SERPINB3, SPRR3, SPRR2E, MT1A, CRCT1, RSPO4, CRYGB, SPRR1A, SPRR2A, SPRR1B, IGHV3-65, TRBJ1-4, KRT6A, KRT6C, DEFB4A, TGFB3, SCNN1A, GJB6, IGHV3OR16-8,
SPRR2D, MPZL2, DEFB4B, KRT6B, ETNPPL, OR4A12P, FAM20A, HCG22, CLDN8, KRT16, CBLC, CTC-518B2.8, CAMP, MT1CP, RP11-597M17.2, EVPL, RP11-96J19.1, CLCA4, ZNF750, CEACAM6, LENEP, KRT16P4, OR4A16, KERA, FGFBP1,
RNASEH2CP1, TGM1, CSF3, AC007742.3, ELOCP26, CFB, PI3, RP11-483E23.5, CH17-212P11.5, CEACAM5, IL20RB, TNS4, KRTDAP, TRAV20, DSG1, MLANA, TRAV8-4, RP11-511B23.4, POU5F1P7, KRT3, KRT17, FABP5P7, LMX1B, GALNT3, FMOD,
BOLA3P2, FGF7, RBBP8NL, TP63, SAA2, CRYGA, PITX2, C1orf116, PRYP4, FAM3D, KRT13, VIT, YWHAEP7, S100A2, AL365273.1, CLDN17, FIBIN, CRISPLD2, VGLL1, TMPRSS4, BOC, DSP, CXCL17, RP11-123G9.1, TRAV28,
VCAM1, AQP3, MFSD6L, UGT1A3, EMILIN2, EDN3, IL20RA, SIGLEC7, IGHV1-45, SOX1, HPGD, PTK6, RAB28P3, IFITM3, PLVAP, SLC34A2, GPHB5, SLC6A14, SCARA5, HGD, SIGLEC1, MAFB, PERP, ITGB6, FOXC1,
IRF4, GJB5, CERS3, IRF6, FMO2, DUOXA1, RHOU, ALDH3A1, MRC1, ADRA2A, PRX, AGR2, RP11-380D15.2, IL33, TMEM273, RP11-552J9.1, XDH, SPATA20P1, CNFN, AC087499.9, CXCL14, SLURP1, OPTC, DEFB1, COMP,
MYH11, TNXB, RPS23P8, CPAMD8, F13A1, IVL, LCTL, ERICH5, MEDAG, RP11-147B8.3, CCKAR, SYT8, CAPNS2, SLPI, ZNF886P, GPR87, IRAG1, OTOP2, EMP1, ISLR, F5, TRIM29, PRRX1, SYNPO2, TSPAN1,
SPRR2G, FABP5, RP11-244E17.1, SCUBE1, BMP5, GBP2, USP9YP25, BICDL2, FKBP5, FAT2, TC2N, ETS2, ALDH1A1, MSMB, VN1R64P, CEACAM4, NTN1, SPINK5, RASSF5, RGS2, SIGLEC12, MGP, UNC93A, MMP27, KLK5,
CTD-2515C13.1, SPRR2B, MS4A4A, XKRYP3, KLF5, ATP6V1C2, CEBPD, SLC13A4, PPL, S100A8, KRT15, STOM, C1QTNF1, DSC3, YWHAEP3, CFAP144P2, ADORA2BP1, ALX4, LEPR, CD163, P2RY14, C6orf15, RP11-123J14.1, KLF9, FGFR3

Transcription factor: AEBP1 (AE binding protein 1)
